# hsa-miR-206

Organism: Homo sapiens
Source: miRecords validated targets

Validated targets (4):
- ESR1 (estrogen receptor 1): PMID 17312270, 19684618
- GJA1 (gap junction protein alpha 1): PMID 18155131
- MET (MET proto-oncogene, receptor tyrosine kinase): PMID 19710019
- TAC1 (tachykinin precursor 1): PMID 17855557
